# REST

Organism: Homo sapiens
Source: Harmonizome dataset JASPAR Predicted Human Transcription Factor Targets 2025
Set type: transcription factor
Association: target gene-transcription factor associations predicted using known transcription factor binding site motifs
Measurement: association by computational motif search

RE1-silencing transcription factor. This gene encodes a transcriptional repressor that represses neuronal genes in non-neuronal tissues. It is a member of the Kruppel-type zinc finger transcription factor family. It represses transcription by binding a DNA sequence element called the neuron-restrictive silencer element. The protein is also found in undifferentiated neuronal progenitor cells and it is thought that this repressor may act as a master negative regular of neurogenesis. Alternatively spliced transcript variants have been described [provided by RefSeq, Jul 2010] (NCBI Entrez Gene Database, 5978)

Genes (2500):
SPAG8, CT45A8, KRTAP4-3, KRTAP4-6, H4C15, H2BC4, DHRSX, KRTAP4-4, GLS2, ZBED1, KRTAP4-12, KRT1, KRTAP4-8, AFDN, PIP4P2, TSPY10, OPN1MW3, SHOX, KRTAP4-5, H2AC11, CCDC137, KRTAP4-11, CT45A7, LCN10, SLC15A4,
B4GAT1, KRTAP2-3, KRTAP2-2, EXOSC6, KRTAP5-11, TNFSF9, LRP8, FAM25G, KRTAP5-7, LILRA6, SLC46A2, MINDY4, OXLD1, ASMTL, TENM2, LRRC26, LMNB2, LONRF2, TTYH1, SPDYE10, H3C7, CHRNA3, CORIN, POLR1D, LTBP3,
PAH, EPHA10, CT45A10, C1QTNF5, SLC30A1, TOR1A, HRH3, TRABD, SCARF2, CLSTN1, TMDD1, KDM6B, NTSR2, SCYGR3, NOTCH4, SEC14L2, FAM246A, NPPC, CEACAM5, PTGER3, NOTCH2NLB, KRTAP5-2, SLC39A4, ASTN1, SUMO2,
MRGPRG, KRTAP1-3, PEX6, CFP, TNIP2, KRTAP1-1, TARBP1, FARP2, LOC107987479, NAALADL1, CYP26B1, PRR20E, LMF2, P2RX6, TTLL11, SLIT3, UNC79, BTBD7, ZNF512, LINC02893, TCAF2, SLC35E2B, OSBPL2, MAP3K6, PXDNL,
CNRIP1, NSMF, KRTAP17-1, POTEF, SLC22A31, ZNF180, NDUFA2, ADRA2B, VPS28, ZDHHC24, APOA4, MFNG, HDAC10, SMIM44, PPP1R35, PRTG, USP33, CBLN3, PPP1R9B, GNPDA1, CCDC169-SOHLH2, VASH2, CTXN1, PDF, SEC14L3,
C1QL3, SLC35E1, TTLL12, HSPG2, CD5, ZNF761, NR0B1, UBXN2A, DSC3, BCL6, SBDS, TNFRSF18, NECAB3, CACNA1B, SH3GLB2, C1QA, NID1, JAG2, ANOS1, PARD3B, CACNB1, COMTD1, KRTAP4-2, UCN, SCO2,
TBC1D3G, ZNF574, DNER, NPIPA2, IFFO2, PRR23E, CLIC3, LHB, ETF1, CD93, NDN, AJM1, ACTN3, SCYGR6, ANKRD30A, MEGF6, TBC1D3I, LRRC58, OR13J1, ARPC4-TTLL3, TSPAN32, KRTAP4-1, F8A3, TRIM33, SAV1,
PLA2R1, STRC, ECE1, ST20-MTHFS, KCNH6, OSBPL11, P4HA2, BRICD5, VAX1, NPTXR, PALM, KRTAP12-1, SLC12A8, PPP1R3D, KRTAP1-5, OPLAH, LHCGR, APOB, METAP1, SAMD4A, PVALEF, GFY, PTH2, PLA2G10, CD22,
GPR31, CELSR1, NEFL, ORAI2, SIGMAR1, TMEM115, REPS1, TNFSF4, FBXO44, PTPRN2, ASTN2, C1QTNF12, PROC, UBL4A, POTEB3, LRP11, PLPP4, C1QL1, ZIM3, GNG7, CITED4, SLPI, INPP5E, STC2, KANSL1,
KRTAP21-1, COL9A3, SDC3, UROS, BCCIP, PDE2A, DCDC1, AKR7A3, KCNK7, DNAJC1, UNC93A, PRXL2C, ATAD2B, PRICKLE1, CSTB, PRSS58, VOPP1, GNS, CLIC4, CKB, TMEM210, RNF216, NME3, PDE4C, P2RX5,
TMEM221, SFTPA2, INSYN2A, TVP23C-CDRT4, AGPAT2, DUT-AS1, TPSG1, H3C13, TBC1D9, RNF19B, ANKLE2, PLD6, CNKSR3, CCDC8, TRIM47, CERS1, CENPM, SMIM45, ARHGAP39, ZBTB11, TREH, MOCOS, ABCA1, RBL1, CYP4F11,
FTCD, CPNE6, SIGLEC8, IHH, IFT57, LOXL3, ASL, SEMA3F, CGB8, CGB3, KRT9, C2CD2, ELMOD3, RETSAT, RFPL3, HECTD3, LRRC10, GALR2, GPR78, H2AX, KCNIP3, SLC66A2, C1D, LCN8, CHAD,
ABTB2, MYO7A, MROH6, SUPT20HL2, THEM6, ZNF747, AURKAIP1, BFSP2, SFRP5, GMPPA, FBXO30, FAM47E-STBD1, SCGB1D1, ADRB3, TEX38, CLDN3, WNT7B, EVA1B, ACE, GHSR, NBPF10, CCER2, DCST2, DCST1, MRPS34,
TACR1, AKR7L, SSX2IP, SLC6A3, MAP4K5, GPR161, STRN4, H1-10, CGB1, HAGH, COPG2, GPR135, USP24, SLC27A5, CCNL2, FAM236C, SPRYD7, RAPSN, TCERG1L, NUDT16L1, GALP, TAPBPL, MTUS1, HLA-DQB2, POLR3H,
OBP2B, TCEA2, MYO1E, PRSS50, ARHGAP17, EAF1, PIK3AP1, STK24, SETD1B, SFMBT2, N4BP2, SPTSSA, PIK3CB, SLC38A1, CTNND2, SRRM5, PXDN, RORA, RNF186, NECTIN2, CT45A5, CCDC166, LRRC73, DUSP13B, KIAA2013,
AK1, PRKCB, IRAG1, CHLSN, MT1G, PPP6C, HOXA13, PPP2R3B, LYSMD4, SMIM10L2B, TMSB15C, ACAA1, PCDH7, DNAJC24, ATP8A1, FAM193A, UBL3, CPNE2, NAF1, PRKD2, OLFM2, MYT1, SLC25A15, FAM89B, SPNS1,
PDE6B, AGXT, DHCR24, PTGER1, TBC1D30, ZNF367, MMACHC, NHLRC1, SOS1, LHX6, CSNK1D, SEC31B, MMP28, SLC4A10, DUSP2, TMEM121B, LGALS7B, LTB, AMH, PAQR4, NUDT18, PRXL2B, MMEL1, SMNDC1, SH2D1B,
DYNLT2B, RTN4RL1, CCDC85C, DEFB115, LMBR1, RUFY2, FXYD6-FXYD2, ZNF395, LONP1, TCFL5, H2AC19, KRTAP12-2, ANXA11, SLC24A4, SLC13A2, RAB11FIP1, ANKRD35, TMEM47, ACTC1, GMEB2, DGKK, KPLCE, OR7G3, ASTL, PDZRN3,
CIB1, FREM3, TMEM267, POMC, SDF4, CASK, EIF4E1B, ESRP1, PRPS1L1, MUC5B, PHOX2A, HYCC1, DPEP3, CCDC106, MRPS5, C1QL4, DGAT1, NXPH4, OXER1, TTC13, ARV1, HS3ST2, BCAP31, KCNK5, NDUFB10,
ANKMY1, SLURP2, TGFBR3L, TCF15, AGTPBP1, FLII, CTSO, CD7, LRRTM1, SH2D3C, RIC8A, VDAC1, FLT3, PLA2G4F, GPR157, CILK1, KRT13, KRT74, ADARB2, VPS16, INO80E, PLXND1, ADAMTS20, TRMT1L, CEACAM8,
HTR7, ADAMTS17, PDZD4, ABHD17A, SNX14, NEUROG1, PPY, DDX28, HRURF, AQP12B, TMEM114, MAP4, HINT2, SFT2D3, CHST1, RSU1, CASTOR2, RNF228, USP48, KCP, GPR152, CNTNAP3, TMEM131, KRT76, IFFO1,
ZC3H18, TOR2A, TNFRSF4, SCGB3A1, ITM2C, FKBP5, PLPP1, TBL2, PRSS36, ZNF615, CEMP1, VPS37B, TMPPE, GLB1, EML2, TREX2, TRIR, ZNHIT1, GSTM4, ADRB1, NAPRT, CHMP5, DENND1C, CCDC169, NPHP4,
IL31, SLC35D2, PIANP, SLC23A1, INPP5A, SHISA5, ARHGAP22, CREB3L4, RPS6KA3, MPG, FZD4, TMEM132C, CLEC4F, HELZ2, PRR35, CGB5, ACTL9, TCEAL6, GNPNAT1, KDSR, SND1, VTCN1, EZH2, ESPNL, KYAT1,
FNBP1, ZNHIT2, PLA2G3, GPRIN3, PLXNB1, MAGEA9, KCNC1, FEM1C, CTAG1A, METTL26, TNS2, TMED7-TICAM2, PKDREJ, TXNDC5, FLT4, FAHD1, NALCN, STOML2, DISP2, FIBP, SYCP2, RPL7, SIGIRR, IL17RA, EGFLAM,
SMIM32, LY6L, RELN, PSMB8, CARMIL3, NLRP3, SS18L1, FAM120C, PPP1R3B, TNKS, LEFTY2, SLC7A4, NUDT9, BRD9, TRIP13, IRF2BP1, GPR20, TYSND1, ANKRD2, PTPDC1, CRMP1, IQGAP3, TMEM65, FOXH1, SPC24,
ADCY8, CDH12, TMEM97, CDRT15L2, CYP11B1, LIME1, PHIP, CCNL1, MEAK7, DEPP1, MOB2, IRAK1, TYW3, ANKRD62, NOP56, DNAJA2, EGLN3, INSR, BRD1, IGFBPL1, COL4A4, TLR9, SOX7, MPZ, SPATA31C2,
PSMA7, P4HB, SMIM46, RASAL2, CIMAP1D, FANCA, DBNDD1, E2F8, TSTD1, REEP6, STARD4, SLC49A3, FBXW9, RRM2B, TUBGCP6, ARSA, MDP1, TRIM9, GALE, MMP21, PNMA6E, TLE4, SLC22A23, NID2, KCNG1,
ACHE, NOS1AP, EYA3, NPDC1, ARHGAP30, MEFV, DNAAF2, HACD1, ZNF416, TP53RK, AHNAK2, KRTAP5-1, CDT1, ADRA1D, ABO, ETS2, KLHL36, RFPL2, NCAPH2, HNRNPUL2, PSMB7, WNK2, WNT9A, BAK1, PTGDR,
DHRS13, PGGHG, CLASP1, CEP170B, MESP1, IRF2, IGFBP3, NANOS1, KIAA0825, AGAP1, SLC1A5, TAMALIN, FTHL17, OVOL3, ATG9A, ELOVL1, RHOD, GALNT9, CLCNKA, KCNH8, MRPL23, KNDC1, LONRF1, NR0B2, CAMK2G,
GLRA1, CSTF2T, SEZ6, TNFRSF13C, TNFRSF10C, FMR1NB, VTA1, MAD2L1, ITLN2, ZC3HAV1L, OR1E2, AVPR1A, TIRAP, RRBP1, ABCB6, LSAMP, DPY19L2, GPSM1, CD8B, PHF21B, PRSS3, SLURP1, NARS1, SCYGR1, NDUFAB1,
VSIG2, AQP5, KCNE5, RAB39B, THSD7A, SPOUT1, LAMA5, POLK, ZDHHC11B, RHOT2, SEPTIN3, JPH1, GPHRA, NKG7, BAG5, FOXN1, PITPNM2, PIEZO1, P2RY8, TMEM231, TMEM18, FBXO33, NCBP3, GGTA1, TERT,
ARPC5L, RPL35, GATA3, TBC1D28, RIC3, OXR1, ZG16B, C2CD4C, DNAAF3, SH3GL1, LKAAEAR1, RAB40B, SLC45A3, TMEM89, PNMA8C, ADGRA3, MPPE1, VIPR2, TRIM7, DIPK1C, DNAJC5, ZNF83, NOB1, PGBD5, PSMB11,
XPO5, HAP1, RGL4, VWA7, NOA1, POLR2B, OR1J1, RPUSD1, REEP5, RASL10A, B4GALT4, CEACAM16, TSPAN9, IFNL4, NCAM2, NINL, UNC13A, P3H1, NUDT8, TXN2, GPR4, TP53INP1, ILKAP, RASGEF1C, ZNF547,
RHBDF1, PINX1, CACNB4, GCGR, DGCR2, SLC9A7, PAQR9, SIGLEC11, APP, CALHM1, FLVCR2, LCE3E, CAVIN3, GXYLT1, DUSP12, SLC2A7, SIX2, SMPD3, MAGI3, MAPK8IP2, MSANTD1, TBC1D3, TBC1D3B, MXRA7, WHRN,
MXRA8, VSTM4, LILRA5, BET1L, PYY, NAGS, OTOP1, CDC45, UFD1, CHTF18, KCNN4, MAPK9, NUP210, MAGED4B, ORAI1, GRIK3, DNAJC4, NLRC3, POM121, SLC10A1, MVB12A, BST2, HAGHL, TBCB, EFNA2,
LRIF1, SAA2, NAAA, HIRIP3, BAG1, FBXL22, GAS7, TMEM59, MAN1A1, GTF2IRD2B, SPATA17, HTR5A, STX16, SAMD10, PCID2, SNCB, QRFPR, OTP, GLP1R, LRRC30, CEACAM4, CAPN8, DICER1, CYP51A1, FGF11,
BRD4, SYN3, RBFOX3, UNC13D, TINCR, TUG1, MORC2, DDIT4L, XYLT1, TLE7, MAN1B1, MACF1, ICAM3, LNX1, FOXP1, APLNR, XIRP1, ST14, GAS1, MMP24OS, DPPA5, ADAMTS8, PARP12, WDR27, PRODH,
H2BC3, HECA, KRT3, HLA-DMA, SERPINE2, RNF181, STX1A, PRAMEF19, PRAMEF18, ZNF599, NBPF1, HNRNPC, FGF17, TM6SF2, GJC3, PRKRIP1, TMEM203, NDOR1, TMED5, CCDC27, DENND6A, FBXL8, NPIPA8, C2CD2L, SF3A2,
CEACAM21, CTDSP1, GAL3ST1, PGF, DNAJC17, KIF3A, GOLGA7B, NHEJ1, IGF2BP3, PNMA6A, PARP3, BTC, SACK1F, SLFN13, PRIMA1, DHRS4, SPATA2L, OMP, NOD1, MFAP2, HHIP, CRIP2, RPS6KA4, ZBTB34, MAFA,
KIRREL3, SUSD1, POLDIP2, VMA12, SPACA7, FAM124B, GABBR1, FGD1, CDH2, SCN11A, WDR48, JRK, CALY, CHI3L2, UBQLN4, CHRFAM7A, PDCD1, ZNF174, ZSCAN32, MIEN1, POGLUT3, MAP1LC3B, OPRK1, CHPF, SEC14L5,
FZD8, LAMTOR2, FIGNL2, CPAMD8, LINS1, SLC51A, ZDHHC19, LYPD8, RNF123, RSAD2, PTTG1IP, SLC16A14, TIMP4, TBC1D9B, ARL6IP4, WDR1, LOC112694756, FSCN1, ADAP1, STMN1, FGF14, RSBN1L, REXO4, HHIPL2, DCUN1D3,
TMEM120A, IL3, WDR91, ADAMTSL5, LAPTM5, NBPF14, DTX3L, GRID1, RCAN2, PI4KA, HMX2, KRTAP13-3, RNF208, SYNE4, SKIL, TK1, SPACA1, POLR2E, ADAMTS2, FUOM, DMRTC1, CDH17, SIGLEC6, CLPTM1L, ADAMTSL4-AS2,
VSX2, ALDH1A3, STIL, PIERCE1, KLHL17, NOC2L, CNTNAP3B, MAP4K2, PPP1R16A, HERC3, SARDH, DUX4, WRAP73, ADAMTS16, CYP3A7-CYP3A51P, MTCH1, GSC, CRIP3, MICOS10, B3GNT7, STK4, TRAPPC12, MGAT5B, SERTAD1, BOLA3,
SMDT1, KPTN, UACA, DUSP28, CST9, CTBP1, TMEM134, SIMC1, SART1, DLEU7, CENPB, CAPZB, KCNB1, PIP5K1C, PDZD8, SCGB1C2, CHKA, MARS1, PLA2G6, CELF3, ZBTB43, TRAP1, TGFB1, PSMD12, TOR1AIP2,
ACP6, CFAP91, MUC6, CEP131, KPRP, PIGU, LDLRAD1, CRYZ, S100A9, GNG10, MED7, SOX18, MARCHF5, CIROP, PHKB, CHRNE, LCTL, TSGA10IP, GRID2IP, LZTS1, GFRA4, COL12A1, CCDC188, IFRD2, SNTA1,
ZNF28, ZC3H12C, NKPD1, TSPAN17, ENOX2, DDTL, LRRC38, MTUS2, NEFM, RNF167, RIBC2, SMC1B, LCE1A, FAM86B2, FAM86B1, ABHD15, ROGDI, DEAF1, SPACDR, GTF2H3, EIF2B1, PCED1A, CCDC69, NFYB, MLXIPL,
RPS29, FEV, ATP4A, ASPG, MEIS3, KREMEN2, PLA2G2C, LGI2, SOWAHD, MFHAS1, MFSD6L, BCL10, CD8A, COL7A1, ABCB9, SIM1, RHEB, PRDX5, FSD1, CEL, IGSF21, SAYSD1, ADCK2, LUZP2, ZNF248,
ACOX1, TEN1, DDX24, IFI27L1, SLC2A4RG, TRPM5, KCNQ1, HSPB7, ESAM, TRAPPC14, OCEL1, ANKRD13C, LZIC, NMNAT1, RNF130, CCDC74B, GLTP, CTNNAL1, RNF168, RDH14, PLTP, NAPSA, IZUMO2, ZIK1, SOX15,
RBM15, TBXA2R, NKX3-1, CAMK1D, TMEM25, OLFM4, H1-0, ACKR5, RAB43, TYROBP, FAM43B, CEP104, TRIM26, GRM4, ACOT12, IMP4, CALHM2, SGK3, DRC4, HHIPL1, TMEM68, LIN9, MAGEF1, TAS1R3, COL4A3,
LILRA4, DHH, CRTAC1, HLA-DMB, DNMT3L, CLSTN2, RGCC, VAC14, TAF1C, PIP4K2B, PIK3IP1, APBB3, SLC35A4, COL2A1, DCAF4, PJA1, MMP17, SPACA9, PXMP2, WNT2B, WT1, VDR, KCNAB3, FAM174C, TRIM36,
ZNF607, POMGNT1, CHSY1, ALPP, DUSP13A, LRIG1, AHNAK, PAXBP1, RNASEH1, KCNB2, EGR3, SLC7A1, INKA1, SMIM29, DEXI, IER5L, FN3K, SH3PXD2B, ST6GAL2, POFUT2, TAC4, KRTAP10-1, KRTAP11-1, PRKCA, KCNA4,
FRMD5, ANKRD65, TRAK1, SRPX, ZBTB7C, KLK6, CNOT6, HSBP1L1, CNNM4, DDX59-AS1, COX20, CISD3, KIAA1614, EN2, PROB1, LOC102724560, KRTAP10-6, DYNC1LI2, ELOF1, USHBP1, VWA5B2, PARD3, CPEB3, CYP11B2, CAB39L,
SETDB2, SPARC, KLHL7, GPR173, SNAPC4, CSMD1, TLNRD1, KCNK12, KRTAP5-4, CSPG4, FBXO17, RIN1, POTEI, SLC39A13-AS1, CERS6, URGCP-MRPS24, ANKZF1, LOC102724428, ABCC9, ITPKA, ARHGEF5, TRMT61A, THPO, TTC9C, TTLL9,
ACTG1, SLC9A5, FBL, ARL17B, CLEC18C, SST, ASMT, RAB36, WDR4, LRRC55, NFU1, TNFAIP8, KCTD13, PRB2, NRIP1, PDE1C, NCALD, SLC45A1, AVPR1B, PCNX2, OR1E1, MAPK8IP1, MXD4, P4HA3, KRT14,
ZKSCAN5, TSPAN2, OGDHL, SOX8, LMF1, ARMH3, BHLHE40, SERPINH1, SFTPD, HEBP1, GPD1, CDIPT, OR1D5, TMEM238, RNASET2, GABRD, APOE, DDX51, PCSK1N, ASB9, SLC6A4, FBXO3, POLN, HAUS3, PRRC2B,
RPS19BP1, LCE3D, SMOX, PDIA4, SNX1, CIAO2A, KLHL30, LAMB3, HSP90AA1, H2BC14, RBAK-RBAKDN, TBC1D3L, OPA3, PIP4K2C, RALGAPB, ESYT2, NPIPA5, DMTN, OPN1SW, PCSK6, BICD2, FLOT2, BTBD6, SEPHS2, LRFN1,
RASGRF1, IL16, PAWR, PCIF1, ASPH, AFAP1L1, SERBP1, GRM2, SETX, NDUFB3, PRUNE2, ANKRD46, H1-8, DDX56, BTBD19, RPRML, ALOXE3, UCN2, SMPD4, MLKL, MTRF1L, MAP2K4, LRP1B, THBD, ADGRG5,
COA8, TUB, ALOX15B, TM4SF5, SIGLEC14, SIGLEC5, DZIP1L, LSM14A, SFRP1, SMYD3, PLAUR, KTI12, OPN1LW, CDK4, KCNK13, ENPP7, TMCC3, CCDC154, ELP2, SLC39A6, RAB6B, ZNF598, NPW, PCDH8, SCARF1,
EPS8L3, NTNG2, HLA-DRB1, PDIA3, CCL4L2, LRIG3, TAGAP, MAP3K9, FOXD2, TMEM59L, ZNF804B, ATG16L1, PRAM1, EVC, MUL1, ARHGAP23, TRIM4, HAND1, HSD17B1, TAS2R60, PNMA3, ZNF32, VPS72, AKAP8L, THAP7,
SERPINA9, RFX3, SLC16A11, MYOZ3, KRTCAP2, DIP2C, ACAN, VAV3, SAP25, LBP, EIF3J, PTF1A, H2AC20, GPR151, FZD5, LRRC49, VWCE, SIK3, SOAT1, ITM2A, BRD2, NALF2, TMEM86B, MGARP, NMNAT3,
PRAG1, MAFB, TIGD3, UBA3, RIN3, KRTAP10-12, MKNK2, CD9, POLR2H, CLPTM1, CYP3A4, SNAI1, MACROH2A2, PLEKHG4B, PITX1, PCDHGA8, LRTM1, FUCA2, COX6A2, SLC48A1, PGP, SDR16C5, RCVRN, RNF39, SOX9,
ITIH5, TXNRD2, HLA-A, OR52R1, PRKCSH, TMEM119, SAA2-SAA4, EDDM3B, EMC9, GALK1, PADI6, DHRS12, ROCK1, XXYLT1, PACSIN1, TMEM187, HCFC1, GUCA2B, UPK3BL1, RPS21-DT, TFF1, IL1RAP, ATP6V1H, PODNL1, PAXX,
ERICH4, SLC5A3, GLRX3, CPOX, ZNF550, CISH, NTN3, MCTP1, RYK, FXYD4, RAB13, DEPTOR, ZNRF2, DNMT3A, TARS1, SLC2A6, DEFB4A, PRSS33, CABP7, SAGE1, FCRL5, CD96, UBXN7, MPRIP, CA8,
SUPT5H, RPS16, LAGE3, WDFY3, ARHGEF16, PPTC7, U2AF1L4, PGAP3, NOXO1, CARD16, PTGDS, ACSF2, GRIK4, MRPL16, KBTBD6, IFT54, SLC38A6, TRMT5, NES, ENTPD2, OR51G1, LEPROTL1, CHST13, PAQR5, RBBP8NL,
TEX53, KDR, DIP2A, SLC25A4, RSPH3, APOL2, DCAF12L2, SPATC1, STX5, XBP1, DMBX1, NTN5, OGFRL1, FCHSD1, PSG6, ATP5MG, TGM2, IDH3B, EVPL, CAVIN1, TEDDM1, OSBPL3, SLC7A5, GLYATL1, HPSE,
IFNL3, RELL2, CREB1, SLC5A8, ZNF423, SETD3, QPRT, CLCF1, GDPGP1, TIGD1, EIF4E2, SCRT2, PITPNB, IL20RA, MPO, FFAR3, PACC1, MACROD1, MDK, EPHB2, SAPCD2, PGM3, MTMR9, MOGAT2, PSTPIP2,
ADNP, MCF2L, EEF1D, GK, ALDH3B1, CFAP410, BACE1, HS3ST6, PF4, NECAB1, PROK2, HDHD5, SLC7A10, NUP188, TMEM185B, ARC, RNF14, SLC2A1, ICAM5, TRAM1, RSL24D1, ALG2, SEC61B, EIF4G2, BRSK1,
CYP17A1, RNGTT, MRTFB, TMEM271, TUBGCP3, ZNF777, CD79B, CCDC187, IL17C, ZNF320, ST8SIA6, PRRT2, PRPS2, IQANK1, KIF3C, IQSEC1, PLPPR2, LPAR2, SEMA5B, CMTM7, KRTAP1-4, LGMN, TRIM46, PSG4, KLF6,
NELFB, HAPLN1, WNT5B, ST8SIA1, PPP1R12C, LYRM1, ERI2, OR5BS1, STX6, GALC, CD163L1, SLC39A11, EHMT2, ARPP19, KIAA0930, RPL28, RRAGC, SLC22A11, CYB5D1, OVCH1, SLC2A13, PRM3, CCDC82, JRKL, DONSON,
MYOM3, ZNF570, TOR4A, TRIM32, LSM2, LINC02610, ZNF606, RRP1B, MED12, EDN2, USP9X, H2AB2, ARMCX4, DNAJC25-GNG10, SH3BP1, NCKAP5, ZNF740, GARIN2, B3GNT5, KRT10, PAGE1, ERBB4, RTL8B, S100A1, AFMID,
ZNF764, PPIC, ADISSP, DOCK1, KRT27, STC1, SLC35D3, KRT72, DOCK9, ZNF324B, LHX9, RCAN1, ZGPAT, KRT32, TMEM41A, MISP, ZIC5, OR2T5, MYL10, GNB1, PLEC, SUPT20H, AQP7, RINL, ZNF484,
TEX13B, LCE1E, YTHDF3, ACBD4, FRAT2, DIPK1B, FRMD1, CXCL12, ADPRHL1, FANCG, RUFY4, FOXD3, HS3ST1, CYRIB, FRG1, DYNC2I2, HRC, TRPT1, TSEN2, UBE3C, ATIC, USP32, LGI3, SLC4A1, ST3GAL5,
SNIP1, MUC22, PRB3, SOHLH1, RSPH10B2, CD248, COMMD2, SHCBP1, CCNP, EPX, ZNF600, SCGB1A1, ARL10, AMT, BLCAP, DMWD, MAP6D1, CRELD2, SH2B3, ANKRD18B, SAMHD1, NDUFA11, TM9SF1, USF1, SULT1C3,
EPHX1, RASGEF1A, ANKRD50, SDC4, RC3H2, GMPPB, RP1L1, LFNG, TSEN54, JMJD4, ELF5, NAB2, NRAS, MTCL2, TMEM245, ELOVL7, GARIN5B, PRDM12, PHGDH, GEMIN7, OR10Q1, BUB3, TMUB2, KANK4, PLCH1,
ACADM, BYSL, ADGRG3, CDKN1C, ZMAT3, RNASEH2A, DGLUCY, ARHGAP6, PYURF, PIGY, FKRP, CCT3, ISM2, ITPKC, SFPQ, LCE3B, KRT5, FNDC10, XPOT, MAD1L1, TMPRSS4, FAM169A, RPL15, CCDC93, APBA3,
MICB, C1QTNF1, SLC13A5, KAT2A, TNNI3, PDLIM3, ELANE, CHD6, PYCARD, VPS18, RFC2, ING5, DTYMK, SHISA4, TMEM223, ABCB10, KDM4A, CERK, ANXA5, ZFAND4, HSPB6, APBB1, USP17L3, USP17L8, EOGT,
IGF2, FOXRED2, ADAD2, CLEC14A, LDOC1, CAMSAP3, SNRNP25, HERC4, LMTK2, STRIP2, WDR82, HCRT, KIF20B, FGF6, HYAL3, NAA80, PRCD, OR7C2, EMD, ZBTB4, ZBED8L, HSPA5, BSX, FNDC1, CYB5D2,
CEP89, EDRF1, ATRN, SPAG7, GDI1, SEC31A, PTCHD3, WBP11, RASGEF1B, POM121C, UBE2W, CFH, GZF1, ALG12, ZNF160, GSPT1, OR3A2, SH3GL3, CCDC18, COL8A2, CIMIP2B, VSIG10L, DNAH1, SMAGP, DEFB119,
HASPIN, UCMA, ZBTB33, ARHGEF19, TMEM259, ZNF436, MEMO1, ZSWIM4, RCC1L, POLGARF, LRR1, POLE, CABP4, SSBP2, MMADHC, DISP3, FABP1, LRRC23, CHID1, CBX1, AK8, FOLH1, NETO1, PIKFYVE, HERC5,
P3R3URF, LNCEGFL7OS, STAU2, ATP1A4, MASP2, CDCA4, RSRP1, KLHL40, ERCC6, ADGRA2, SVOPL, PPP4R1, CENPV, TIAL1, ZIC2, PIGS, OR1F1, TUBB3, GRK2, FAM90A10, MAOB, ATP8B2, KCNK4, MAP3K2, HUS1B,
DCBLD2, LGALS12, UXS1, ZKSCAN2, CDH24, COMMD9, PRSS48, TMEM158, CFAP20, CAMK2N2, FAM219A, QSOX1, PPP1R3E, CLIP1, PDPK1, CTAG2, TSLIG3C, CYP4F3, PGLYRP3, PTPRE, GSAP, AFAP1, CHST2, GPR17, NDUFB8,
TNFRSF21, UBE2L3, MCFD2, SEMA3D, AKR1B10, MLST8, LRRC20, CROCC, RASSF1, COPS2, GALK2, ASB7, RNF122, SPRN, SNCG, APLN, PFN1, PKDCC, PON3, PCSK4, FIZ1, ARHGEF4, KRT15, ATAT1, ELL,
PTGIS, EEF1AKMT4-ECE2, TMEM127, CILP2, CDKN2AIP, LIMA1, FOSB, KCNQ5, SIAH2, RICTOR, ARPC1A, IRX6, GPR155, SMIM41, CDC42BPB, CERS3, CASQ2, FGF4, COL22A1, LHX3, VAMP2, SPEGNB, SERPINA12, RPGRIP1L, USP29,
SPAG9, OCA2, ANKRD44, PPIL2, TANC2, FCRLB, NQO2, FAM91A1, MCCD1, CYP2D7, DFFB, PABPC1L2B, IGLL5, IFITM5, SLC25A11, RTN4, BCL11B, POLG2, FAM111B, HSFX4, FAAP24, AIFM3, SPTLC2, TIMP3, ERMAP,
TAGLN2, APAF1, IKBIP, TMEM163, STRIP1, CELSR3, PITRM1, HNRNPA0, GNB1L, RTL10, BOK, TBX6, TSPY8, TSPY4, TSPY9, MRLN, PWWP2A, GCLM, CYS1, ACTR8, SPEM2, APOC3, RUMY2, NAA40, RABGGTA,
ING1, POLRMT, SYT4, MAP3K21, EIF2AK2, CABP5, SLC35B4, BEX5, CRPPA, EGFL7, ZDHHC5, CYP1A1, SP4, PEDS1, PRPF40B, METAP2, IFNGR1, NRG2, ZMYND19, LRP5, TMEM52, SOWAHB, CCDC6, IRGQ, VWA8,
GNB2, NOMO2, FRAS1, REV3L, QDPR, INHBB, OTULIN, XAGE1A, RAB19, CNTFR, ACADSB, NKX1-1, WNT3A, GPR146, BPNT2, CDC25B, CCZ1B, ABCG8, WDR73, FRY, CELF5, EFNB2, ASPHD1, ONECUT3, MAB21L4,
ADIPOR1, MIPEP, RDH10, MZB1, TWF2, GHDC, BHLHE23, PDE5A, SERPINA1, CDC25A, MASTL, NBPF20, MRTFA, IL13, FBXO39, GPNMB, ATP5F1D, ITGA8, TERF1, TLL2, NADK, TLE5, ZMPSTE24, THRA, IL10RA,
PYDC1, NFATC3, DIAPH2, XPR1, HIVEP3, GRAMD2A, EMX1, XPO6, PCBP3, PPP2R2D, CREG2, GPRIN2, FPGS, COLEC12, BLTP3B, SYT15, PRKAR2A, RRAS2, RHOC, YWHAQ, DDHD1, MSLN, PADI2, RAB3A, TMEM220,
SHROOM4, RAB3GAP1, FRMPD3, SPDYE18, MYRF, SIGLEC9, TAB1, NMT2, IL17RC, NPPA, NEUROG3, TRIM11, PLEKHH1, TMEM229B, LARGE2, TP53BP1, UBE2O, GALT, TDRP, RAB5C, ACO1, MDH1, NASP, PDGFC, WFIKKN1,
PDZK1IP1, STING1, LY6H, SLC25A39, AURKC, WDR90, SPTLC1, KLF14, LARP1B, SLC25A37, GNG3, GRAPL, WDR55, COQ9, CIAPIN1, PRSS53, ZNF627, ETV7, PHLDA3, MAPK15, APOBEC3F, BOLA2B, VMA22, EPS15, CDC23,
HACD3, ART3, KCNMA1, ARRB2, SOX1, TMEM82, TCF23, MCHR2, HSD11B2, CD209, RRP8, MCIDAS, CTAGE1, DR1, TCL1B, GALNT15, RANBP6, PCYT2, CLEC11A, CFAP43, OTOG, HLA-DPA1, TH, ZFPM1, PSMA5,
CHST10, MYO5C, SSNA1, GALNT18, DCUN1D1, INTS1, KRTAP10-5, HCAR2, DNAJB4, MAP7, TRIM16, CIMIP1, PTH1R, FUBP1, GIPC2, MYLK, ANKRD36, KRTAP19-6, LTO1, NFXL1, STK39, GUSB, FBN3, SELENON, LAX1,
HNF1B, KLC3, KCND1, TMEM182, SLC67A2, RASL11A, P4HA1, EPOR, SAXO3, PHYHD1, CEP164, CLASRP, ZKSCAN4, VCP, LCAT, TUBA4A, CHRDL1, OR2T34, KRTAP10-10, FAM78B, MAEL, MLH1, EPM2AIP1, FAM131B, RP9,
BBS9, KCTD15, NCOA3, FNDC9, CDK19, ZNF426, TICAM1, PRLH, FOXJ1, CENPVL2, PCM1, RABL2B, PSMD5, PAGE3, ODF1, HTRA1, SPDYE2B, SPDYE2, GRK5, NCOA6, SULT1A1, NAA10, KRTAP10-2, MTCH2, COL6A2,
BATF2, A1BG, DUSP15, RACK1, SERPINA2, YRDC, MAP1S, UCKL1, MAPK3, EPB41L4B, HS1BP3, SETBP1, EPHA6, ABHD17C, RIPK2, STRN, TBC1D10B, MYL11, CCER1, NEURL3, DCTN2, GNAQ, IL12RB2, NCAPG2, XPNPEP1,
LRRC14B, PRR23A, KCTD12, ZBTB26, GTF2H1, HPS5, SLC38A8, PHYHIP, HLA-C, ASNS, PEAK1, RSPH14, ACD, NT5C, NDUFV3, NPFF, ZYX, B3GNT9, SH2D7, CCNYL1B, PCDHA6, DCPS, CCDC163, AKAIN1, PMEPA1,
KCNK16, NBAS, ZBTB48, TTC9B, ATP5IF1, CCDC170, ITGA11, TRAPPC3, ELAVL3, ERI3, SPINT4, DPCD, AMN, CNTNAP2, HBEGF, YTHDF1, CD300E, DSCAM, COX7A1, CHMP2A, RFNG, LRP2, OTOP2, SFXN3, GPR35,
TALDO1, MT4, C6orf89, AIRE, TPGS1, DENND2C, PLGRKT, PKD1, TMEM275, NPR2, SLC35H1, ECI1, GATAD2A, XRCC6, DESI2, PPP2CA, RSPO1, GFOD1, TPRX2, TSSK6, PRR16, SLC2A8, HHEX, TRIM25, INMT,
GFER, CXXC1, REM1, FGFBP3, CXCL5, IGFBP5, LMOD1, CAPN15, AGAP9, CYP4F2, RARRES1, MFSD1, ING3, KIAA1549, STAP2, SLC10A6, PPP2R1B, TACR2, PELI3, BEND7, RPS13, CWF19L1, ABTB1, HSPB2, NOC4L

Link: https://ncbi.nlm.nih.gov/gene/5978
